# PMC11040418__F2

Organism: Homo sapiens
Source: Harmonizome dataset PFOCR Pathway Figure Associations 2024
Set type: pathway
Association: protein-pathway associations extracted from figures in published literature
Measurement: association by literature curation

Network pharmacological analysis of chondrocyte apoptosis modulation by RJNTF (Pathway Figure Optical Character Recognition, )

Genes (99):
- RPS3 (ribosomal protein S3)
- IL1B (interleukin 1 beta)
- GSK3B (glycogen synthase kinase 3 beta)
- CUL4A (cullin 4A)
- ARRB2 (arrestin beta 2)
- NFKBIA (NFKB inhibitor alpha)
- HNRNPU (heterogeneous nuclear ribonucleoprotein U)
- OBSL1 (obscurin like cytoskeletal adaptor 1)
- TUB (TUB bipartite transcription factor)
- EIF4A3 (eukaryotic translation initiation factor 4A3)
- ILF3 (interleukin enhancer binding factor 3)
- HSPA8 (heat shock protein family A (Hsp70) member 8)
- RPA3 (replication protein A3)
- U2AF2 (U2 small nuclear RNA auxiliary factor 2)
- ACTB (actin beta)
- TP53 (tumor protein p53)
- CUL3 (cullin 3)
- CLTC (clathrin heavy chain)
- IL6 (interleukin 6)
- ICAM1 (intercellular adhesion molecule 1)
- MCM5 (minichromosome maintenance complex component 5)
- RPS8 (ribosomal protein S8)
- RPL10 (ribosomal protein L10)
- EZH2 (enhancer of zeste 2 polycomb repressive complex 2 subunit)
- APP (amyloid beta precursor protein)
- XPO1 (exportin 1)
- COPS5 (COP9 signalosome subunit 5)
- CDC5L (cell division cycle 5 like)
- SELE (selectin E)
- ITGA4 (integrin subunit alpha 4)
- PABPC1 (poly(A) binding protein cytoplasmic 1)
- FN1 (fibronectin 1)
- RNF2 (ring finger protein 2)
- EP300 (EP300 lysine acetyltransferase)
- SMAD2 (SMAD family member 2)
- TNF (tumor necrosis factor)
- PSMA3 (proteasome 20S subunit alpha 3)
- CUL1 (cullin 1)
- YWHAZ (tyrosine 3-monooxygenase/tryptophan 5-monooxygenase activation protein zeta)
- MCM2 (minichromosome maintenance complex component 2)
- EWSR1 (EWS RNA binding protein 1)
- CAND1 (cullin associated and neddylation dissociated 1)
- RPL24 (ribosomal protein L24)
- NFKB1 (nuclear factor kappa B subunit 1)
- PTGS2 (prostaglandin-endoperoxide synthase 2)
- JUN (Jun proto-oncogene, AP-1 transcription factor subunit)
- CUL7 (cullin 7)
- TRAF6 (TNF receptor associated factor 6)
- EGFR (epidermal growth factor receptor)
- MAPK1 (mitogen-activated protein kinase 1)
- MDM2 (MDM2 proto-oncogene)
- VCP (valosin containing protein)
- CCDC8 (coiled-coil domain containing 8 subunit of 3M complex)
- ABL1 (ABL proto-oncogene 1, non-receptor tyrosine kinase)
- NOS2 (nitric oxide synthase 2)
- CCL2 (C-C motif chemokine ligand 2)
- MAP3K1 (mitogen-activated protein kinase kinase kinase 1)
- UBC (ubiquitin C)
- VCAM1 (vascular cell adhesion molecule 1)
- AR (androgen receptor)
- YWHAE (tyrosine 3-monooxygenase/tryptophan 5-monooxygenase activation protein epsilon)
- ESR1 (estrogen receptor 1)
- HSPA4 (heat shock protein family A (Hsp70) member 4)
- TUBB (tubulin beta class I)
- PARP1 (poly(ADP-ribose) polymerase 1)
- CXCL2 (C-X-C motif chemokine ligand 2)
- NTRK1 (neurotrophic receptor tyrosine kinase 1)
- IKBKE (inhibitor of nuclear factor kappa B kinase subunit epsilon)
- ARRB1 (arrestin beta 1)
- RELA (RELA proto-oncogene, NF-kB subunit)
- PIN1 (peptidylprolyl cis/trans isomerase, NIMA-interacting 1)
- HSPB1 (heat shock protein family B (small) member 1)
- RPS2 (ribosomal protein S2)
- DHX9 (DExH-box helicase 9)
- HIF1A (hypoxia inducible factor 1 subunit alpha)
- HDAC2 (histone deacetylase 2)
- SRC (SRC proto-oncogene, non-receptor tyrosine kinase)
- SRRM2 (serine/arginine repetitive matrix 2)
- FLNA (filamin A)
- CUL2 (cullin 2)
- RPA2 (replication protein A2)
- FUS (FUS DNA/RNA binding protein)
- BAG3 (BAG cochaperone 3)
- IRF1 (interferon regulatory factor 1)
- HDAC6 (histone deacetylase 6)
- PXN (paxillin)
- VHL (von Hippel-Lindau tumor suppressor)
- CDK2 (cyclin dependent kinase 2)
- RPS27A (ribosomal protein S27a)
- SNW1 (SNW domain containing 1)
- SIRT1 (sirtuin 1)
- MYC (MYC proto-oncogene, bHLH transcription factor)
- GRB2 (growth factor receptor bound protein 2)
- CXCL10 (C-X-C motif chemokine ligand 10)
- NUCLEOLIN (nucleolin multifunctional protein)
- AURKA (aurora kinase A)
- SMAD3 (SMAD family member 3)
- RPA1 (replication protein A1)
- NEDD8 (NEDD8 ubiquitin like modifier)

Study: PMC11040418
Link: https://pfocr.wikipathways.org/figures/PMC11040418__F2.html
